Nucleotide catabolism
Rattus norvegicus, Reactome, Enrichment Map gene sets

Identifier: 10183935
Note: members projected from human orthologs

Genes (34):
- Adprm (ADP-ribose/CDP-alcohol diphosphatase, manganese-dependent)
- Dnph1 (2'-deoxynucleoside 5'-phosphate N-hydrolase 1)
- Dpyd (dihydropyrimidine dehydrogenase)
- Dpys (dihydropyrimidinase)
- Entpd1 (ectonucleoside triphosphate diphosphohydrolase 1)
- Entpd2 (ectonucleoside triphosphate diphosphohydrolase 2)
- Entpd3 (ectonucleoside triphosphate diphosphohydrolase 3)
- Entpd4 (ectonucleoside triphosphate diphosphohydrolase 4)
- Entpd5 (ectonucleoside triphosphate diphosphohydrolase 5)
- Entpd6 (ectonucleoside triphosphate diphosphohydrolase 6)
- Entpd7 (ectonucleoside triphosphate diphosphohydrolase 7)
- Entpd8 (ectonucleoside triphosphate diphosphohydrolase 8)
- Gda (guanine deaminase)
- Itpa (inosine triphosphatase)
- Nt5c (5', 3'-nucleotidase, cytosolic)
- Nt5c1a (5'-nucleotidase, cytosolic IA)
- Nt5c1b (5'-nucleotidase, cytosolic IB)
- Nt5c2 (5'-nucleotidase, cytosolic II)
- Nt5c3a (5'-nucleotidase, cytosolic IIIA)
- Nt5e (5' nucleotidase, ecto)
- Nt5m (5',3'-nucleotidase, mitochondrial)
- Nudt1 (nudix hydrolase 1)
- Nudt15 (nudix hydrolase 15)
- Nudt16 (nudix hydrolase 16)
- Nudt18 (nudix hydrolase 18)
- Nudt5 (nudix hydrolase 5)
- Nudt9 (nudix hydrolase 9)
- Pnp (purine nucleoside phosphorylase)
- Samhd1 (SAM and HD domain containing deoxynucleoside triphosphate triphosphohydrolase 1)
- Tymp (thymidine phosphorylase)
- Upb1 (beta-ureidopropionase 1)
- Upp1 (uridine phosphorylase 1)
- Upp2 (uridine phosphorylase 2)
- Xdh (xanthine dehydrogenase)
